GO term: nucleolus
Species: Candida albicans SC5314
Database: Gene Ontology annotations
Description: A small, dense body one or more of which are present in the nucleus of eukaryotic cells. It is rich in RNA and protein, is not bounded by a limiting membrane, and is not seen during mitosis. Its prime function is the transcription of the nucleolar DNA into 45S ribosomal-precursor RNA, the processing of this RNA into 5.8S, 18S, and 28S components of ribosomal RNA, and the association of these components with 5S RNA and proteins synthesized outside the nucleolus. This association results in the formation of ribonucleoprotein precursors; these pass into the cytoplasm and mature into the 40S and 60S subunits of the ribosome.
Identifier: GO:0005730
Parent terms: is a intracellular membraneless organelle; part of nuclear lumen
Child terms with annotated genes: RNA polymerase I transcription regulator complex (6); nucleolar ribonuclease P complex (7); RNA polymerase I complex (15); nucleolar chromatin (2); box H/ACA snoRNP complex (34); small-subunit processome (48); Pwp2p-containing subcomplex of 90S preribosome (6); t-UTP complex (2); UTP-C complex (4); Mpp10 complex (3); eNoSc complex (1); PeBoW complex (3)
Aspect: cellular component
Evidence codes: IBA biological aspect of ancestor; IDA direct assay; IEA electronic annotation; IGI genetic interaction; ISO sequence orthology

Genes annotated directly (9):
- CAALFM_C205160CA (uncharacterized protein): located in, IEA | is active in, IBA
- CDC14 (phosphoprotein phosphatase): located in, IGI with SGD:S000001924 PMID:11427967 | is active in, IBA
- CDL1 (Cdl1p): located in, ISO PMID:19745116
- GIN4 (protein kinase): located in, IDA PMID:27231094
- NEP1 (18S rRNA pseudouridine methyltransferase): located in, IDA PMID:11935223
- NOC2 (mRNA-binding ribosome synthesis protein): located in, IDA PMID:16470937 | is active in, IBA
- NOP1 (rRNA methyltransferase): located in, IDA PMID:15976451; IDA PMID:16215177
- NSA1 (ribosome biosynthesis protein): located in, IEA | is active in, IBA
- TSR1 (Tsr1p): located in, IGI with SGD:S000002218 PMID:20949076 | is active in, IBA

Genes annotated directly: located in, IEA (21):
- MEC3 (Mec3p)
- MEC1 (protein kinase)
- MEX67 (Mex67p)
- CLB2 (B-type cyclin)
- FYV5 (Fyv5p)
- CAALFM_C505150CA (protein-lysine N-methyltransferase)
- RPS28B (40S ribosomal protein eS28)
- RCK2 (serine/threonine protein kinase)
- CAALFM_C111090CA (cleavage polyadenylation factor subunit)
- SMC2 (condensin subunit)
- LIG4 (DNA ligase (ATP))
- CAALFM_C206850WA (uncharacterized protein)
- CKA1 (casein kinase 2 catalytic subunit)
- PIF1 (DNA helicase)
- CAALFM_C306150WA (uncharacterized protein)
- HDA1 (histone deacetylase)
- RCY1 (Rcy1p)
- CAALFM_C700250CA (uncharacterized protein)
- HST3 (NAD-dependent histone deacetylase)
- CAALFM_C210050WA (ubiquitin-specific protease)
- ESC4 (Esc4p)

Genes annotated directly: is active in, IBA (90):
- CAALFM_C204570WA (uncharacterized protein)
- RPF2 (rRNA-binding ribosome biosynthesis protein)
- CAALFM_C502070CA (RNA-binding ATPase activator)
- CAALFM_C405010WA (uncharacterized protein)
- ENP1 (snoRNA-binding rRNA-processing protein)
- NOG2 (putative GTPase)
- SPB1 (27S pre-rRNA (guanosine2922-2'-O)-methyltransferase)
- FAL1 (ATP-dependent RNA helicase)
- MAK16 (ribosome biosynthesis protein)
- CAALFM_C601040CA (RNA helicase)
- CAALFM_C107960WA (uncharacterized protein)
- NOP4 (mRNA-binding ribosome biosynthesis protein)
- RRP6 (exosome nuclease subunit)
- BUD23 (18S rRNA (guanine1575-N7)-methyltransferase)
- DBP3 (RNA-dependent ATPase)
- LSM6 (U4/U6-U5 snRNP complex subunit)
- CAALFM_C111900CA (uncharacterized protein)
- NAN1 (Nan1p)
- CSI2 (Csi2p)
- CAALFM_C402090CA (exosome non-catalytic core subunit)
- CAALFM_C205080CA (25S rRNA (adenine2142-N1)-methyltransferase)
- CAALFM_C302760CA (uncharacterized protein)
- CAALFM_C200410CA (ATP-dependent RNA helicase)
- SRP40 (Srp40p)
- MRT4 (Mrt4p)
- CAALFM_CR04170WA (rRNA (cytosine-C5-)-methyltransferase)
- TOP1 (DNA topoisomerase 1)
- NSA2
- CAALFM_C204700CA (uncharacterized protein)
- NOG1 (putative GTPase)
- CAALFM_C602380WA (ATP-dependent RNA helicase)
- CAALFM_C302040CA (uncharacterized protein)
- UTP5 (Utp5p)
- ECM1 (Ecm1p)
- CAALFM_C302350WA (uncharacterized protein)
- CAALFM_C703890CA (uncharacterized protein)
- CAALFM_C208180CA (ribosome biosynthesis protein)
- CAALFM_C304370CA (uncharacterized protein)
- CIC1 (Cic1p)
- CSM1
- CAALFM_C305160CA (putative ATP-dependent RNA helicase)
- CAALFM_C306390WA (uncharacterized protein)
- IMP4 (snoRNA-binding rRNA-processing protein)
- CAALFM_C105360CA (non-canonical poly(A) polymerase)
- BMS1 (GTPase)
- CAALFM_C104040CA (RNA-binding RNA processing protein)
- CAALFM_C601890CA (ATP-dependent DNA/RNA helicase)
- UTP15 (snoRNA-binding rRNA-processing protein)
- CAALFM_C204120CA (uncharacterized protein)
- RRS1 (Rrs1p)
- CAALFM_C406210CA (RNA-binding GTPase)
- POL5 (DNA-directed DNA polymerase)
- CAALFM_C205750WA (uncharacterized protein)
- JIP5 (Jip5p)
- CAALFM_CR02030CA (rRNA (cytosine-C5-)-methyltransferase)
- CAALFM_C307630CA (uncharacterized protein)
- CAALFM_C302020WA (RNA-binding ribosome biosynthesis protein)
- MAK5 (putative ATP-dependent RNA helicase)
- NOP13 (Nop13p)
- CAALFM_CR07310WA (uncharacterized protein)
- CAALFM_C112740WA (uncharacterized protein)
- RLP24 (ATPase-activating ribosome biosynthesis protein)
- CAALFM_C703850WA (uncharacterized protein)
- CAALFM_CR10470CA (rRNA-processing protein)
- NIP7 (ribosome biosynthesis protein)
- TIF3 (Tif3p)
- CAALFM_CR07030CA (rRNA-processing protein)
- NOP6 (Nop6p)
- SDA1 (Sda1p)
- SGD1 (Sgd1p)
- NOP15 (rRNA-binding ribosome biosynthesis protein)
- SPB4 (putative ATP-dependent RNA helicase)
- HAS1 (ATP-dependent RNA helicase)
- CAALFM_C112680WA (ribosome biosynthesis protein)
- CAALFM_CR02550CA (exosome non-catalytic core subunit)
- CAALFM_C206660WA (exosome non-catalytic core subunit)
- CAALFM_C701030CA (mRNA-binding protein)
- CAALFM_C306160CA (uncharacterized protein)
- ECM25 (Ecm25p)
- CAALFM_C209660WA (uncharacterized protein)
- CAALFM_C307800CA (uncharacterized protein)
- CAALFM_C405650WA (uncharacterized protein)
- RPF1 (rRNA-binding ribosome biosynthesis protein)
- CAALFM_C504480CA (uncharacterized protein)
- DRS1 (putative ATP-dependent RNA helicase)
- UTP13 (Utp13p)
- CAALFM_C405330CA (uncharacterized protein)
- CAALFM_C107950CA (uncharacterized protein)
- CAALFM_C103790CA (peptidylprolyl isomerase)
- CAALFM_C504910WA (uncharacterized protein)

Further genes annotated to more specific terms (111):
C1_10130W_A, UTP22, RPS13, CAALFM_C112480WA, C2_03580W_A, CAALFM_C112820CA, RFA2, RPC19, RRP8, CAALFM_C114080WA, CAALFM_C403040WA, RPL27A, NOC4, CKB2, RPA12, RPP2B, CAALFM_C202630WA, C1_06310W_A, C1_06830W_A, C3_05820W_A, RRN11, C2_04610C_A, SOF1, C1_07450W_A, DSE1,
KRR1, RPL16A, SAS10, C5_01030W_A, C1_09560C_A, C4_06520W_A, UTP8, CAALFM_C306370CA, RPC10, C1_06490C_A, CR_05470C_A, RPS7A, UTP20, PWP2, C7_00540W_A, RRP9, TBP1, SIK1, C1_11780W_A, PES1, NOP10, ERB1, CAALFM_C701400CA, RPC40, C5_02850W_A,
UTP4, NOP14, CR_02470W_A, MPP10, NHP2, CR_00450C_A, RPA190, C5_01150C_A, CAALFM_C110620WA, NOP5, CAALFM_C400740WA, RPA135, CAALFM_C406090CA, POP3, CAALFM_CR09800CA, SNM1, CAALFM_C503920CA, CAALFM_CR03360WA, CAALFM_C202540WA, UTP21, YTM1, CR_06600C_A, CAALFM_CR03200CA, CAALFM_C201070WA, CAALFM_CR06840WA,
CAALFM_CR04310CA, SNU13, UTP9, RPB8, RPR2, SEN1, C2_05880W_A, CR_05350W_A, CAALFM_C500280CA, C7_02190W_A, CDC54, C1_06300W_A, GAR1, C2_09540W_A, CAALFM_CR01950WA, RPO26, C1_07320W_A, CAALFM_CR00460CA, C1_01720C_A, RPP1, CAALFM_C202710CA, C6_01540C_A, CAALFM_C109710CA, C2_06560W_A, BUD21,
RPL3, CKB1, CAALFM_CR02420WA, DIP2, CAALFM_CR04240CA, C1_13500C_A, CR_02660C_A, ENP2, RCL1, CAALFM_C110880WA, UTP18
